Organism: Candida albicans SC5314
Source: Gene Ontology annotations
Aspect: cellular component
Evidence codes: IBA biological aspect of ancestor; IMP mutant phenotype

Genes annotated directly (3):
- HIR1 (Hir1p): part of, IMP PMID:23417560; IBA
- HIR2: part of, IBA
- HIR3: part of, IBA

GO term: HIR complex
A protein complex proposed to be involved in replication-independent nucleosome assembly, by promoting histone deposition onto DNA. For example, in Saccharomyces, the complex contains Hir1p, Hir2p, Hir3p, and Hpc2p.
Identifier: GO:0000417
Synonyms: HIRA complex
Parent terms: is a protein-containing complex
